# response to vitamin

Organism: Mus musculus
Source: miEAA, miRPathDB GO Biological process mature

microRNAs (12):
mmu-miR-135a-5p mmu-miR-135b-5p mmu-miR-34c-5p mmu-miR-532-5p mmu-miR-449c-5p mmu-miR-582-5p mmu-miR-511-5p mmu-miR-449b mmu-miR-23a-3p mmu-miR-449a-5p mmu-miR-23b-3p mmu-miR-34a-5p
